endosomal vesicle fusion
Candida albicans SC5314, Gene Ontology annotations

The homotypic fusion of endocytic vesicles to form or add to an early endosome.

Identifier: GO:0034058
Synonyms: endosome vesicle fusion
Parent terms: is a vesicle fusion
Aspect: biological process
Evidence codes: IBA biological aspect of ancestor; IEA electronic annotation

Genes annotated directly (3):
- VPS8 (CORVET complex membrane-binding subunit): involved in, IBA
- VPS41 (Vps41p): acts upstream of or within, IEA | involved in, IBA
- VPS3: involved in, IBA
